Organism: Homo sapiens
Source: Harmonizome dataset Pathway Commons Protein-Protein Interactions
Set type: interacting protein
Association: protein-protein associations from low-throughput or high-throughput protein-protein interaction data
Measurement: association by data aggregation

Genes (398):
AARSD1, ABCE1, ABI1, ABI2, ABLIM1, ABLIM3, ACACA, ACTA1, ACTA2, ACTB, ACTBL2, ACTC1, ACTG1, ACTG2, ACTN1, ACTN4, ACTR2, ACTR3, ACTR3B, ADGRB1, ANP32B, ANXA2, ANXA6, AP2A1, AP2B1,
AP2M1, AP2S1, APLP1, ARHGAP32, ARPC1A, ARPC1B, ARPC2, ARPC3, ARPC4, ARPC5L, ARR3, ARRB1, ARRB2, ASCC3, ATAD3A, ATP5F1A, BACH2, BCLAF1, BRK1, BTF3L4, CALD1, CALM1, CALR, CAMK2D, CAPZB,
CBLB, CBR1, CCM2L, CD59, CDC42, CFL1, CFL2, CLTA, CLTC, CORO1B, CORO1C, CPNE8, CSN2, CSNK2A1, CSNK2A2, CSNK2B, CTTN, CYFIP2, DAPK3, DBN1, DDX39B, DDX5, DDX6, DGKE, DGKG,
DGKH, DGKZ, DHRS2, DHX9, DLD, DLST, DMD, DNAH3, DNAJA2, DPY30, DST, DUT, DYNLL1, EEF1A1, EEF1A2, EEF1G, EEF2, EGFR, EIF3A, EIF3B, EIF3C, EIF3D, EIF3E, EIF3G, EIF3H,
EIF3I, EIF3J, EIF3K, EIF3M, EIF4A1, EIF4A2, EIF4A3, EIF4B, EIF4E, EIF4E2, EIF4G1, EIF4G2, EIF4G3, ELAVL1, EPPK1, FASN, FLII, FLNA, FLNB, FSCN1, G3BP1, GAB1, GCA, GMFB, GRB2,
GRWD1, GSN, GSTM1, GSTM3, GSTP1, H1-10, H1-2, H2AC13, H2AC19, H2AX, H2BC17, H2BC9, H3C2, H4C6, HADHB, HDLBP, HNF4A, HNRNPA1, HNRNPA2B1, HNRNPF, HNRNPH1, HNRNPH2, HNRNPK, HNRNPU, HSP90AB1,
HSPA1B, HSPA1L, HSPA5, HSPA7, HSPA8, HSPA9, HSPB1, HSPD1, HTRA1, HTT, ILF3, IMMT, IMPDH2, INA, INPP5D, INPP5J, INPP5K, INPPL1, IPO7, IQGAP1, ITPR3, KCTD3, KIF2C, KIF3A, KRT17,
KRT18, KRT7, KRT8, KTN1, LIMA1, LMNA, LMO7, LRRFIP2, LRRK2, LUC7L2, LUZP1, MAP3K1, MAPKAPK2, MATR3, METTL1, MPRIP, MYH10, MYH14, MYH9, MYL12A, MYL6, MYO18A, MYO1A, MYO1B, MYO1C,
MYO3B, MYO6, NCK1, NCK2, NCKAP1, NDUFS1, NEXN, NKX1-1, NOLC1, NONO, NOP10, NPM1, NR3C1, NRF1, NUCLEOLIN, PABPC1, PACSIN1, PAWR, PCMT1, PDCD6, PDGFB, PDGFRB, PDLIM7, PFN1, PFN2,
PFN3, PHGDH, PIK3C2A, PIK3C2B, PIK3C2G, PIK3CA, PIK3CB, PIK3CD, PIK3CG, PIK3R1, PIK3R2, PIK3R3, PIK3R5, PIK3R6, PIP4K2A, PIP4K2B, PIP5K1A, PIP5K1B, PIP5K1C, PKM, PLA1A, PLEC, PLS3, POLR1A, POLR1C,
POLR1E, POLR1G, POLR2E, POTEKP, PPIA, PPM1A, PPM1B, PPP1CB, PPP1R12A, PPP1R9B, PPP2R1B, PPP3CA, PPP6R3, PRDX1, PRKACA, PRKDC, PRMT5, PRRC2A, PTBP1, PTCH2, PTPN11, RAC1, RAC2, RACGAP1, RAI14,
RBBP7, RBM10, RCC2, RGS3, RHOU, ROCK1, RPA3, RPL10, RPL12, RPL18, RPL18A, RPL21, RPL22, RPL23, RPL23A, RPL24, RPL26, RPL27, RPL27A, RPL3, RPL30, RPL31, RPL35A, RPL36, RPL4,
RPL6, RPL7, RPL7A, RPLP2, RPS11, RPS13, RPS14, RPS15A, RPS16, RPS18, RPS2, RPS20, RPS23, RPS25, RPS26, RPS28, RPS3, RPS3A, RPS4X, RPS5, RPS8, RPS9, RUVBL1, RUVBL2, S100A6,
S100A9, SAFB2, SAG, SCIN, SCYL2, SERPINH1, SF3B2, SH3GL1, SH3GL3, SHC1, SHMT2, SLC25A3, SLC25A4, SMARCA5, SMU1, SNRPD1, SNRPD2, SOS1, SPECC1, SPECC1L, SPIN1, SPTAN1, SPTBN1, SRP14, SRP9,
SRSF10, SSBP1, STK38, STK38L, STXBP5, SVIL, SYNJ1, SYNPO, TAOK2, TCOF1, THRAP3, TMOD3, TMPO, TOM1L1, TPM1, TPM2, TPRKB, TTN, TUBA1B, TUBA1C, TUBA3C, TUBA4A, TUBB, TUBB3, TUBB4B,
TUFM, UACA, UBA52, UBB, UBC, UGDH, USP24, VAV2, VAV3, VIM, WAS, WASF1, WASF2, WASL, WDR1, WDR77, XRCC5, XRCC6, YES1, YWHAB, YWHAG, ZRANB2, ZYX

Gene list: ARPC5
actin related protein 2/3 complex, subunit 5, 16kDa. This gene encodes one of seven subunits of the human Arp2/3 protein complex. The Arp2/3 protein complex has been implicated in the control of actin polymerization in cells and has been conserved through evolution. The exact role of the protein encoded by this gene, the p16 subunit, has yet to be determined. Alternatively spliced transcript variants encoding different isoforms have been observed for this gene. [provided by RefSeq, Jul 2012] (NCBI Entrez Gene Database, 10092)
Link: http://www.ncbi.nlm.nih.gov/gene/10092
